response to cAMP
Homo sapiens, miEAA, miRPathDB GO Biological process mature

microRNAs (6):
- hsa-miR-185-5p
- hsa-miR-126-3p
- hsa-miR-494-3p
- hsa-miR-133a-3p
- hsa-miR-223-3p
- hsa-miR-29b-3p
